rRNA metabolic process
Arabidopsis thaliana, Gene Ontology annotations

The chemical reactions and pathways involving rRNA, ribosomal RNA, a structural constituent of ribosomes.

Identifier: GO:0016072
Synonyms: rRNA metabolism
Parent terms: is a RNA metabolic process
Child terms with annotated genes: rRNA processing (258); rRNA transcription (14); rRNA catabolic process (9)
Aspect: biological process
Evidence codes: IEA electronic annotation

Genes annotated directly (3):
- AT1G10490 (GNAT acetyltransferase (DUF699)): involved in, IEA
- AT3G57940 (GNAT acetyltransferase (DUF699)): involved in, IEA
- NOF1 (U3 small nucleolar RNA-associated protein): involved in, IEA

Further genes annotated to more specific terms (272):
AT1G01080, AT1G04230, AT1G06560, AT1G06720, AT1G08410, AT1G12244, AT1G12650, AT1G12800, AT1G15250, AT1G15420, AT1G17450, AT1G18850, AT1G19485, AT1G22270, AT1G23280, AT1G26530, AT1G26550, AT1G29250, AT1G29320, AT1G31660, AT1G45230, AT1G48830, AT1G50000, AT1G52300, AT1G52930,
AT1G54310, AT1G54440, AT1G55140, AT1G55790, AT1G55800, AT1G55803, AT1G56345, AT1G59470, AT1G60000, AT1G60080, AT1G60230, AT1G66260, AT1G69070, AT1G70200, AT1G71280, AT1G71370, AT1G72270, AT1G76050, AT1G77030, AT1G78190, AT1G78910, AT1G80750, AT2G01250, AT2G01640, AT2G07110,
AT2G09990, AT2G11045, AT2G17240, AT2G19385, AT2G19870, AT2G25870, AT2G31150, AT2G32415, AT2G34160, AT2G37220, AT2G37990, AT2G39390, AT2G39670, AT2G40360, AT2G40430, AT2G44120, AT2G45710, AT2G46230, AT2G47610, AT2G48100, AT3G01160, AT3G02080, AT3G02560, AT3G03920, AT3G04230,
AT3G06530, AT3G07170, AT3G09500, AT3G09720, AT3G10090, AT3G10530, AT3G11964, AT3G13580, AT3G13740, AT3G15080, AT3G15140, AT3G15460, AT3G16080, AT3G18600, AT3G19440, AT3G19630, AT3G21540, AT3G22660, AT3G23620, AT3G23700, AT3G24080, AT3G24506, AT3G27970, AT3G28230, AT3G28460,
AT3G46210, AT3G46630, AT3G49410, AT3G50090, AT3G51270, AT3G52260, AT3G52905, AT3G53890, AT3G55170, AT3G57000, AT3G60770, AT3G61111, AT3G62870, AT4G02400, AT4G04940, AT4G17720, AT4G18900, AT4G18905, AT4G21770, AT4G25550, AT4G25730, AT4G26485, AT4G26600, AT4G28200, AT4G28820,
AT4G30990, AT4G34730, AT4G35370, AT4G40000, AT5G02610, AT5G02645, AT5G03850, AT5G05450, AT5G06360, AT5G08180, AT5G08600, AT5G10070, AT5G10605, AT5G10620, AT5G10910, AT5G11010, AT5G11240, AT5G12220, AT5G13830, AT5G14050, AT5G14520, AT5G15520, AT5G15550, AT5G16130, AT5G18180,
AT5G18380, AT5G20160, AT5G20600, AT5G22100, AT5G24450, AT5G25030, AT5G25800, AT5G26180, AT5G27700, AT5G35910, AT5G36980, AT5G38720, AT5G38747, AT5G40310, AT5G41190, AT5G43720, AT5G46420, AT5G46580, AT5G47930, AT5G48240, AT5G50110, AT5G51140, AT5G52490, AT5G53770, AT5G54910,
AT5G56060, AT5G56075, AT5G59460, AT5G61170, AT5G61330, AT5G62440, AT5G65900, AT5G66180, AT5G66470, AT5G66540, BPG2, BSM, CER7, CFM3B, CLPR1, CP29, CP31B, CP33, CRB, CSP41A, DCL1, DIM1A, DIM1B, DOT2, DRH1,
EDA14, EDA7, eIF6A, eIF6B, EMB1687, EMB2271, EMB25, EMB269, EMB2730, emb2746, EMB2762, EMB2763, EMB2777, EMB2788, EMB3113, FAS4, FIB1, FIB2, FZF, HEN2, IMP4, KEA1, KEA2, La1, LSM6A,
LSM6B, MEE12, MEE34, MEE49, MORF2, MTR4, NAP57, NOP10, NRPA1, NUC-L1, OLI2, PFC1, POP1, POP4, PPAN, PSRP2, PUM23, PWP2, RAP, RBP31, RFC3, RH36, RH39, RHON1, RID2,
RID3, RNEE/G, RNS2, RPS13A, RPS28, RRP4, RRP41, RRP41L, RRP45a, RS27A, SDN1, SDN2, SDN3, STRS1, SVR1, SVR3, SWA1, TOR, TOZ, XRN2, XRN3, YAO
